Set: PMC5842026-mmc3.xlsx-TFs Overlap iTreg Th17-73 iTreg Down
Species: Homo sapiens
Database: Enrichr library Rummagene signatures
Study: PMC5842026
Set type: gene sets mined from supplementary tables of open-access papers
Resource: https://rummagene.com/

Labelled down (68):
- ARNT (aryl hydrocarbon receptor nuclear translocator)
- ATF5 (activating transcription factor 5)
- BCL11B (BCL11 transcription factor B)
- BRCA2 (BRCA2 DNA repair associated)
- CARF (calcium responsive transcription factor)
- CBX2 (chromobox 2)
- CEBPB (CCAAT enhancer binding protein beta)
- CITED2 (Cbp/p300 interacting transactivator with ED-rich tail 2)
- DDIT3 (DNA damage inducible transcript 3)
- DDX20 (DEAD-box helicase 20)
- ETS2 (ETS proto-oncogene 2, transcription factor)
- GABPB2 (GA binding protein transcription factor subunit beta 2)
- GMEB1 (glucocorticoid modulatory element binding protein 1)
- GTF2H3 (general transcription factor IIH subunit 3)
- GZF1 (GDNF inducible zinc finger protein 1)
- HDAC4 (histone deacetylase 4)
- HOMEZ (homeobox and leucine zipper encoding)
- IRF2BP1 (interferon regulatory factor 2 binding protein 1)
- KLF12 (KLF transcription factor 12)
- L3MBTL2 (L3MBTL histone methyl-lysine binding protein 2)
- LEF1 (lymphoid enhancer binding factor 1)
- LMO4 (LIM domain only 4)
- MAML2 (mastermind like transcriptional coactivator 2)
- MEOX1 (mesenchyme homeobox 1)
- MSL3 (MSL complex subunit 3)
- MYBBP1A (MYB binding protein 1a)
- MYBL1 (MYB proto-oncogene like 1)
- NDN (necdin, MAGE family member)
- NFATC2 (nuclear factor of activated T cells 2)
- NFE2L3 (NFE2 like bZIP transcription factor 3)
- NMI (N-myc and STAT interactor)
- NOLC1 (nucleolar and coiled-body phosphoprotein 1)
- NPAT (nuclear protein, coactivator of histone transcription)
- PKNOX1 (PBX/knotted 1 homeobox 1)
- POU6F1 (POU class 6 homeobox 1)
- PTGES2 (prostaglandin E synthase 2)
- RCAN1 (regulator of calcineurin 1)
- REXO4 (RNA exonuclease 4)
- RFXAP (regulatory factor X associated protein)
- RPL7L1 (ribosomal protein L7 like 1)
- RUVBL1 (RuvB like AAA ATPase 1)
- SCAI (suppressor of cancer cell invasion)
- SFR1 (SWI5 dependent homologous recombination repair protein 1)
- SNAPC5 (small nuclear RNA activating complex polypeptide 5)
- SRSF2 (serine and arginine rich splicing factor 2)
- STAG1 (STAG1 cohesin complex component)
- TADA2A (transcriptional adaptor 2A)
- TAF1B (TATA-box binding protein associated factor, RNA polymerase I subunit B)
- TAF6L (TATA-box binding protein associated factor 6 like)
- TCF19 (transcription factor 19)
- TFCP2 (transcription factor CP2)
- TFDP1 (transcription factor Dp-1)
- TFDP3 (transcription factor Dp family member 3)
- THAP7 (THAP domain containing 7)
- TP53 (tumor protein p53)
- TRANK1 (tetratricopeptide repeat and ankyrin repeat containing 1)
- TRERF1 (transcriptional regulating factor 1)
- TRIP13 (thyroid hormone receptor interactor 13)
- WDR77 (WD repeat domain 77)
- XBP1 (X-box binding protein 1)
- ZBTB14 (zinc finger and BTB domain containing 14)
- ZBTB7B (zinc finger and BTB domain containing 7B)
- ZKSCAN5 (zinc finger with KRAB and SCAN domains 5)
- ZNF189 (zinc finger protein 189)
- ZNF202 (zinc finger protein 202)
- ZNF382 (zinc finger protein 382)
- ZNF45 (zinc finger protein 45)
- ZNF880 (zinc finger protein 880)
